regulation of protein processing
Danio rerio, ZFIN single-gene phenotypes, by affected structure or process

Any process that modulates the frequency, rate or extent of protein processing, a protein maturation process achieved by the cleavage of a peptide bond or bonds within a protein.

Identifier: GO:0070613
Synonyms: regulation of protein maturation by peptide bond cleavage
Parent terms: is a regulation of proteolysis; is a regulation of protein maturation
Regulates: regulates protein processing
Aspect: biological process

Genes whose perturbation gives this phenotype (2):
- kif7 (kinesin family member 7): (process quality) kif7<i271/i271> ZDB-PUB-140213-12
- pmm2 (phosphomannomutase 2): (increased process quality) pmm2<sa10150/sa10150> ZDB-PUB-211117-6
